L-aspartate import across plasma membrane (GO:0140009)
Homo sapiens, miEAA, GO Annotations indirect mature

microRNAs (251):
hsa-let-7b-5p, hsa-miR-106a-5p, hsa-miR-106b-5p, hsa-miR-122-5p, hsa-miR-1224-3p, hsa-miR-1226-3p, hsa-miR-1227-3p, hsa-miR-1234-3p, hsa-miR-1237-3p, hsa-miR-124-3p, hsa-miR-1248, hsa-miR-1255a, hsa-miR-1255b-5p, hsa-miR-125a-3p, hsa-miR-125a-5p, hsa-miR-1260a, hsa-miR-1260b, hsa-miR-1267, hsa-miR-1273h-5p, hsa-miR-128-3p, hsa-miR-1284, hsa-miR-1295b-3p, hsa-miR-1304-3p, hsa-miR-1307-3p, hsa-miR-1324,
hsa-miR-137-3p, hsa-miR-140-3p, hsa-miR-143-5p, hsa-miR-149-3p, hsa-miR-150-5p, hsa-miR-155-5p, hsa-miR-15a-3p, hsa-miR-15b-5p, hsa-miR-16-5p, hsa-miR-17-5p, hsa-miR-186-3p, hsa-miR-186-5p, hsa-miR-188-3p, hsa-miR-1908-5p, hsa-miR-1910-5p, hsa-miR-192-5p, hsa-miR-193b-3p, hsa-miR-1976, hsa-miR-200c-3p, hsa-miR-204-5p, hsa-miR-20a-5p, hsa-miR-20b-5p, hsa-miR-211-5p, hsa-miR-2113, hsa-miR-214-5p,
hsa-miR-215-5p, hsa-miR-216a-3p, hsa-miR-218-5p, hsa-miR-2276-3p, hsa-miR-23a-5p, hsa-miR-23b-5p, hsa-miR-24-3p, hsa-miR-2681-3p, hsa-miR-26b-5p, hsa-miR-29a-5p, hsa-miR-302a-3p, hsa-miR-302b-3p, hsa-miR-302c-3p, hsa-miR-302d-3p, hsa-miR-302e, hsa-miR-30a-3p, hsa-miR-30b-3p, hsa-miR-30c-1-3p, hsa-miR-30c-2-3p, hsa-miR-30d-3p, hsa-miR-30e-3p, hsa-miR-31-5p, hsa-miR-3122, hsa-miR-3130-3p, hsa-miR-3135b,
hsa-miR-3138, hsa-miR-3156-3p, hsa-miR-3159, hsa-miR-3176, hsa-miR-3190-5p, hsa-miR-3192-3p, hsa-miR-3199, hsa-miR-324-3p, hsa-miR-329-3p, hsa-miR-330-3p, hsa-miR-331-3p, hsa-miR-335-5p, hsa-miR-34a-5p, hsa-miR-3619-3p, hsa-miR-362-3p, hsa-miR-3622b-5p, hsa-miR-3652, hsa-miR-365a-5p, hsa-miR-365b-5p, hsa-miR-3664-5p, hsa-miR-367-5p, hsa-miR-3681-3p, hsa-miR-3689a-3p, hsa-miR-3689b-3p, hsa-miR-3689c,
hsa-miR-372-3p, hsa-miR-373-3p, hsa-miR-378a-5p, hsa-miR-383-3p, hsa-miR-3909, hsa-miR-3913-5p, hsa-miR-3920, hsa-miR-3922-3p, hsa-miR-3926, hsa-miR-3934-5p, hsa-miR-3940-5p, hsa-miR-3941, hsa-miR-4252, hsa-miR-4279, hsa-miR-4284, hsa-miR-4287, hsa-miR-4292, hsa-miR-4313, hsa-miR-433-3p, hsa-miR-4423-5p, hsa-miR-4430, hsa-miR-4436b-5p, hsa-miR-4438, hsa-miR-4454, hsa-miR-4469,
hsa-miR-448, hsa-miR-4507, hsa-miR-450a-1-3p, hsa-miR-455-3p, hsa-miR-455-5p, hsa-miR-4638-5p, hsa-miR-4639-5p, hsa-miR-4641, hsa-miR-4643, hsa-miR-4659a-3p, hsa-miR-4659b-3p, hsa-miR-4685-3p, hsa-miR-4690-5p, hsa-miR-4713-5p, hsa-miR-4715-3p, hsa-miR-4717-5p, hsa-miR-4722-3p, hsa-miR-4728-5p, hsa-miR-4731-3p, hsa-miR-4742-3p, hsa-miR-4743-5p, hsa-miR-4762-3p, hsa-miR-4772-3p, hsa-miR-4776-5p, hsa-miR-4786-5p,
hsa-miR-4789-5p, hsa-miR-4800-5p, hsa-miR-4801, hsa-miR-484, hsa-miR-497-3p, hsa-miR-498-5p, hsa-miR-500a-5p, hsa-miR-500b-3p, hsa-miR-501-5p, hsa-miR-5010-3p, hsa-miR-504-3p, hsa-miR-519d-3p, hsa-miR-520a-3p, hsa-miR-520b-3p, hsa-miR-520c-3p, hsa-miR-520d-3p, hsa-miR-520e-3p, hsa-miR-520g-3p, hsa-miR-520h, hsa-miR-526b-3p, hsa-miR-548as-3p, hsa-miR-552-3p, hsa-miR-5586-5p, hsa-miR-562, hsa-miR-564,
hsa-miR-5693, hsa-miR-5697, hsa-miR-5698, hsa-miR-5704, hsa-miR-589-3p, hsa-miR-590-3p, hsa-miR-603, hsa-miR-615-3p, hsa-miR-619-5p, hsa-miR-629-3p, hsa-miR-635, hsa-miR-640, hsa-miR-6499-3p, hsa-miR-6501-5p, hsa-miR-6504-3p, hsa-miR-6512-3p, hsa-miR-6513-5p, hsa-miR-6514-3p, hsa-miR-652-5p, hsa-miR-663a, hsa-miR-6720-5p, hsa-miR-6727-3p, hsa-miR-6729-3p, hsa-miR-6741-3p, hsa-miR-6742-3p,
hsa-miR-6744-5p, hsa-miR-6746-3p, hsa-miR-6747-3p, hsa-miR-6767-3p, hsa-miR-6774-5p, hsa-miR-6776-3p, hsa-miR-6778-3p, hsa-miR-6779-5p, hsa-miR-6780a-3p, hsa-miR-6780a-5p, hsa-miR-6785-5p, hsa-miR-6787-5p, hsa-miR-6788-5p, hsa-miR-6790-3p, hsa-miR-6791-5p, hsa-miR-6799-5p, hsa-miR-6807-5p, hsa-miR-6811-3p, hsa-miR-6814-5p, hsa-miR-6821-3p, hsa-miR-6821-5p, hsa-miR-6832-3p, hsa-miR-6835-3p, hsa-miR-6839-3p, hsa-miR-6847-3p,
hsa-miR-6849-3p, hsa-miR-6852-3p, hsa-miR-6856-3p, hsa-miR-6867-3p, hsa-miR-6868-3p, hsa-miR-6875-3p, hsa-miR-6883-5p, hsa-miR-6890-3p, hsa-miR-7106-5p, hsa-miR-7107-5p, hsa-miR-7113-3p, hsa-miR-7114-5p, hsa-miR-7151-3p, hsa-miR-744-3p, hsa-miR-758-3p, hsa-miR-764, hsa-miR-7974, hsa-miR-7977, hsa-miR-8052, hsa-miR-8057, hsa-miR-8064, hsa-miR-8485, hsa-miR-887-5p, hsa-miR-891a-3p, hsa-miR-93-5p,
hsa-miR-96-5p
